# nitric-oxide synthase regulator activity (GO:0030235)

Organism: Rattus norvegicus
Source: miEAA, GO Annotations indirect mature

microRNAs (3):
rno-let-7a-5p rno-miR-1-3p rno-miR-181d-3p
